MAPK8 (mitogen-activated protein kinase 8)
Homo sapiens, KEA3, STRING library

Content: functional partners from STRING

Associated proteins (3863):
A1BG, A1BG-AS1, A2M, AATF, ABCA1, ABCB1, ABCB11, ABCB4, ABCC1, ABCC2, ABCC3, ABCG1, ABCG2, ABI1, ABI2, ABL1, ABRAXAS1, ABTB1, ACACA, ACADM, ACADVL, ACAN, ACE, ACE2, ACHE,
ACKR1, ACKR2, ACKR3, ACLY, ACO1, ACO2, ACOD1, ACOX1, ACP1, ACP2, ACP3, ACP5, ACSL1, ACTA1, ACTA2, ACTB, ACTC1, ACTG1, ACTG2, ACTL6A, ACVR1, ACVR1B, ACVR1C, ACVR2A, ACVR2B,
ACVRL1, ACY1, ADA, ADAM10, ADAM17, ADAMTS1, ADAMTS3, ADAMTS4, ADAMTS5, ADAR, ADCY10, ADCY3, ADCY8, ADCYAP1, ADGB, ADGRB1, ADGRB3, ADGRE1, ADGRG6, ADIPOQ, ADIPOR1, ADIPOR2, ADM, ADORA1, ADORA2A,
ADORA2B, ADORA3, ADRA1A, ADRA1B, ADRA1D, ADRA2A, ADRA2B, ADRA2C, ADRB1, ADRB2, ADRB3, AFDN, AFP, AGA, AGER, AGFG1, AGGF1, AGO1, AGO2, AGPAT2, AGRN, AGRP, AGT, AGTR1, AGTR2,
AHNAK, AHR, AHSA1, AHSG, AICDA, AIDA, AIF1, AIFM1, AIM2, AIMP1, AIMP2, AIRE, AKAP12, AKR1B1, AKR1C3, AKT1, AKT1S1, AKT2, AKT3, AKTIP, ALB, ALCAM, ALDH1A1, ALDH2, ALDH7A1,
ALK, ALKBH1, ALKBH8, ALOX12, ALOX15, ALOX5, ALPG, ALPI, ALPL, ALPP, ALS2, ALX4, ALYREF, AMBRA1, AMER1, AMH, AMPH, AMY2A, AMY2B, ANAPC10, ANAPC5, ANG, ANGPT1, ANGPT2, ANGPTL4,
ANGPTL6, ANK1, ANK2, ANK3, ANKAR, ANKDD1A, ANKDD1B, ANKEF1, ANKFY1, ANKHD1, ANKLE1, ANKMY2, ANKRA2, ANKRD1, ANKRD10, ANKRD16, ANKRD17, ANKRD18A, ANKRD18B, ANKRD2, ANKRD20A1, ANKRD20A2P, ANKRD20A3P, ANKRD20A4P, ANKRD22,
ANKRD23, ANKRD24, ANKRD26, ANKRD27, ANKRD28, ANKRD29, ANKRD30A, ANKRD30B, ANKRD30BL, ANKRD35, ANKRD36, ANKRD36B, ANKRD36C, ANKRD37, ANKRD39, ANKRD42, ANKRD44, ANKRD46, ANKRD49, ANKRD50, ANKRD52, ANKRD53, ANKRD54, ANKRD55, ANKRD6,
ANKRD60, ANKRD61, ANKRD62, ANKRD63, ANKRD65, ANKRD66, ANKRD7, ANKRD9, ANKS1A, ANKS1B, ANKS3, ANKS4B, ANKS6, ANPEP, ANTXR1, ANTXR2, ANXA1, ANXA2, ANXA3, ANXA5, ANXA7, AP2B1, AP3M1, APAF1, APBA1,
APBA2, APBB1, APBB1IP, APBB2, APC, APCS, APEH, APEX1, APH1A, APLN, APLNR, APLP1, APLP2, APOA1, APOA4, APOB, APOBEC3G, APOC1, APOC2, APOC3, APOD, APOE, APOL1, APOM, APP,
APPBP2, APPL1, AQP1, AQP2, AQP3, AQP4, AQP5, AQP7, AQP9, AR, ARAF, AREG, ARF1, ARF3, ARF6, ARFIP2, ARG1, ARG2, ARHGAP1, ARHGAP35, ARHGAP5, ARHGAP8, ARHGDIA, ARHGDIB, ARHGEF1,
ARHGEF11, ARHGEF12, ARHGEF2, ARHGEF25, ARHGEF28, ARHGEF6, ARHGEF7, ARL15, ARL5B, ARL8A, ARL8B, ARNT, ARPC1A, ARR3, ARRB1, ARRB2, ARSJ, ARTN, ASAH1, ASB1, ASB10, ASB11, ASB12, ASB13, ASB14,
ASB15, ASB16, ASB18, ASB2, ASB3, ASB4, ASB5, ASB6, ASB7, ASB8, ASB9, ASF1A, ASL, ASPSCR1, ASZ1, ATCAY, ATE1, ATF1, ATF2, ATF3, ATF4, ATF5, ATF6, ATF6B, ATF7,
ATG10, ATG101, ATG12, ATG13, ATG14, ATG16L1, ATG3, ATG4A, ATG4B, ATG4C, ATG4D, ATG5, ATG7, ATG9A, ATIC, ATM, ATN1, ATOH1, ATP12A, ATP2A2, ATP2C1, ATP4A, ATP5MC1, ATP6V0D2, ATP6V1C1,
ATP6V1C2, ATP7A, ATP7B, ATR, ATRIP, ATRX, ATXN1, ATXN2, ATXN3, ATXN7, AURKA, AURKB, AURKC, AVP, AVPR2, AXIN1, AXIN2, AXL, AZU1, B2M, B9D1, BACE1, BACH1, BACH2, BAD,
BAG1, BAG3, BAG4, BAG5, BAIAP2, BAK1, BAMBI, BANF1, BANP, BARD1, BATF, BATF2, BATF3, BAX, BBC3, BBOX1, BBS1, BBS2, BBS4, BCAP31, BCAR1, BCAT2, BCHE, BCKDHA, BCL10,
BCL2, BCL2A1, BCL2L1, BCL2L10, BCL2L11, BCL2L2, BCL3, BCL6, BCL7A, BCL9, BCR, BDKRB1, BDNF, BECN1, BEST1, BEX3, BGLAP, BGN, BHLHA15, BHLHE40, BID, BIK, BIRC2, BIRC3, BIRC5,
BIRC6, BIRC7, BIRC8, BLCAP, BLK, BLNK, BMAL1, BMF, BMI1, BMP1, BMP2, BMP4, BMP5, BMP6, BMP7, BMPER, BMPR1A, BMPR1B, BMPR2, BMX, BNIP3, BNIP3L, BOK, BOP1, BPTF,
BRAF, BRAP, BRCA1, BRCA2, BRCC3, BRK1, BSCL2, BSG, BTC, BTG2, BTK, BTLA, BTRC, BUB1B, BUB1B-PAK6, C1QBP, C3, C3AR1, C4BPA, C5AR1, C8B, CA2, CA4, CA9, CAB39,
CABIN1, CABS1, CACNA1A, CACNB1, CACNB2, CACNB3, CACNB4, CACNG2, CADM1, CALB1, CALCA, CALCOCO2, CALCR, CALD1, CALM1, CALM2, CALM3, CALR, CALU, CAMK1, CAMK1D, CAMK1G, CAMK2A, CAMK2D, CAMK2G,
CAMK4, CAMKK2, CAMP, CANX, CAPN1, CAPN10, CAPN11, CAPN12, CAPN13, CAPN14, CAPN15, CAPN2, CAPN3, CAPN5, CAPN6, CAPN7, CAPN8, CAPN9, CAPZA1, CARD10, CARD11, CARD14, CARD6, CARD9, CARM1,
CASC3, CASK, CASKIN1, CASKIN2, CASP1, CASP10, CASP2, CASP3, CASP4, CASP5, CASP6, CASP7, CASP8, CASP8AP2, CASP9, CASR, CAST, CAT, CAV1, CAV2, CAV3, CAVIN2, CBFB, CBL, CBR1,
CCAR1, CCAR2, CCDC144A, CCDC88C, CCK, CCKBR, CCL1, CCL11, CCL17, CCL19, CCL2, CCL20, CCL21, CCL22, CCL26, CCL3, CCL3L3, CCL4, CCL4L1, CCL5, CCL7, CCL8, CCM2, CCN1, CCN2,
CCN3, CCN4, CCN5, CCNA1, CCNA2, CCNB1, CCNB2, CCND1, CCND2, CCND3, CCNE1, CCNE2, CCNG1, CCNG2, CCNH, CCNT2, CCR1, CCR2, CCR3, CCR4, CCR5, CCR6, CCR7, CCR8, CCRL2,
CD14, CD160, CD163, CD180, CD19, CD1C, CD1D, CD2, CD200, CD200R1, CD207, CD209, CD22, CD24, CD247, CD27, CD274, CD276, CD28, CD2AP, CD300C, CD33, CD34, CD36, CD37,
CD38, CD3D, CD3E, CD3G, CD4, CD40, CD40LG, CD44, CD46, CD47, CD48, CD5, CD55, CD59, CD63, CD68, CD69, CD70, CD72, CD74, CD79A, CD79B, CD80, CD81, CD82,
CD83, CD86, CD8A, CD9, CDC14A, CDC14B, CDC20, CDC25A, CDC25B, CDC25C, CDC42, CDC45, CDC6, CDC7, CDH1, CDH11, CDH17, CDH2, CDH5, CDK1, CDK10, CDK14, CDK15, CDK16, CDK17,
CDK18, CDK2, CDK3, CDK4, CDK5, CDK5R1, CDK6, CDK7, CDK9, CDKL1, CDKL2, CDKL4, CDKN1A, CDKN1B, CDKN1C, CDKN2A, CDKN2B, CDKN2C, CDKN2D, CDKN3, CDT1, CDX2, CEBPA, CEBPB, CEBPD,
CEBPG, CEL, CELSR1, CELSR3, CEP170, CERK, CERS1, CERS2, CERS3, CERS4, CERS5, CERS6, CERT1, CES1, CES2, CES3, CES4A, CES5A, CFAP97, CFD, CFL1, CFLAR, CFTR, CGA, CHAT,
CHD4, CHEK1, CHEK2, CHGA, CHGB, CHI3L1, CHKA, CHL1, CHRD, CHRM1, CHRM2, CHRNA4, CHRNE, CHUK, CIART, CIB1, CIITA, CIP2A, CISD2, CISH, CITED2, CLCA1, CLCN1, CLDN1, CLDN2,
CLDN3, CLDN4, CLDN5, CLDN7, CLEC10A, CLEC3A, CLEC3B, CLEC4E, CLEC6A, CLEC7A, CLN3, CLSTN1, CLSTN2, CLU, CMA1, CNKSR1, CNOT2, CNR1, CNR2, CNTF, CNTFR, CNTN1, CNTN2, CNTN3, COG2,
COL10A1, COL18A1, COL1A1, COL1A2, COL25A1, COL2A1, COL3A1, COL4A1, COL4A2, COMMD1, COPB1, COPS2, COPS5, CORT, COX4I1, COX4I2, COX8A, CP, CPB1, CPT1A, CPT2, CR2, CRADD, CRB1, CRB2,
CREB1, CREB3, CREB3L3, CREB3L4, CREB5, CREBBP, CREM, CRH, CRIM1, CRIPTO, CRK, CRKL, CRP, CRTC1, CRTC2, CRTC3, CRX, CRYAB, CRYBA1, CRYBB1, CRYM, CRYZ, CRYZL1, CS, CSAD,
CSF1, CSF1R, CSF2, CSF2RA, CSF3, CSK, CSNK1A1, CSNK1A1L, CSNK1D, CSNK1E, CSNK2A1, CSNK2A2, CSNK2B, CSRNP1, CSRNP2, CSRNP3, CSRP3, CST8, CTBP1, CTBP2, CTF1, CTH, CTHRC1, CTLA4, CTNNB1,
CTNND1, CTRL, CTSB, CTSC, CTSD, CTSG, CTSK, CTSL, CTSS, CTTN, CTTNBP2, CUL1, CUL2, CUL3, CUL4A, CUL5, CUX1, CX3CL1, CX3CR1, CXCL1, CXCL10, CXCL11, CXCL12, CXCL13, CXCL16,
CXCL2, CXCL3, CXCL5, CXCL8, CXCL9, CXCR1, CXCR2, CXCR3, CXCR4, CXCR5, CYBA, CYBB, CYCS, CYFIP1, CYFIP2, CYLD, CYP11A1, CYP19A1, CYP1A1, CYP1A2, CYP1B1, CYP24A1, CYP27A1, CYP2B6, CYP2E1,
CYP3A4, CYP7A1, CYP8B1, CYSLTR1, DAAM1, DAAM2, DAB1, DAB2, DAB2IP, DACT1, DACT2, DAP, DAPK1, DAPK2, DAPK3, DAPP1, DAXX, DBN1, DBNL, DCAF6, DCC, DCN, DCP1A, DCP2, DCSTAMP,
DCT, DCTN1, DCX, DDB1, DDB2, DDC, DDIT3, DDIT4, DDR1, DDT, DDX21, DDX3X, DDX4, DDX41, DDX5, DDX53, DDX6, DECR1, DEFB1, DEFB103A, DEFB103B, DEFB4A, DEGS1, DEPTOR, DET1,
DFFA, DFFB, DGAT1, DGAT2, DGCR8, DHCR24, DHCR7, DHFR, DHH, DHX9, DIABLO, DIAPH1, DICER1, DIO2, DIRAS3, DIXDC1, DKK1, DKK2, DKK3, DKK4, DLAT, DLG1, DLG2, DLG3, DLG4,
DLK1, DLL1, DLL3, DLL4, DLX3, DLX5, DMAP1, DMD, DNAI7, DNAJA1, DNAJB1, DNAJB2, DNAJB4, DNAJB7, DNAJB9, DNAJC3, DNAJC6, DNAJC7, DNASE1, DNASE1L3, DNM1, DNM1L, DNM2, DNMT1, DNMT3A,
DNMT3B, DNTT, DOCK1, DOCK2, DOCK3, DOCK4, DOCK5, DOK1, DOK2, DOLPP1, DPP4, DPYSL2, DRAM1, DRD1, DRD2, DRD3, DRD4, DRD5, DROSHA, DSCAM, DSCR8, DSP, DSPP, DST, DUOX1,
DUOX2, DUSP1, DUSP10, DUSP12, DUSP13B, DUSP14, DUSP15, DUSP16, DUSP18, DUSP19, DUSP2, DUSP21, DUSP22, DUSP23, DUSP26, DUSP28, DUSP29, DUSP3, DUSP4, DUSP5, DUSP6, DUSP7, DUSP8, DUSP9, DUT,
DVL1, DVL2, DVL3, DYNLL1, DYNLL2, E2F1, E2F2, E2F3, E2F4, E2F5, E2F6, E2F7, E2F8, E4F1, ECE1, ECSIT, EDA, EDA2R, EDAR, EDARADD, EDEM1, EDN1, EDN3, EDNRA, EDNRB,
EEA1, EEF1A1, EEF1A2, EEF2, EEF2K, EFNA1, EFNA2, EFNA3, EFNA4, EFNA5, EFNB1, EFNB2, EFNB3, EFS, EGF, EGFR, EGLN3, EGR1, EGR2, EGR3, EHF, EIF2A, EIF2AK2, EIF2AK3, EIF2AK4,
EIF2S1, EIF3L, EIF4A1, EIF4A2, EIF4B, EIF4E, EIF4EBP1, EIF4EBP2, EIF4ENIF1, EIF4G1, EIF4G2, EIF5B, ELANE, ELAPOR1, ELAPOR2, ELAVL1, ELAVL2, ELAVL3, ELAVL4, ELF1, ELF2, ELF3, ELF4, ELF5, ELK1,
ELK3, ELK4, ELMO1, ELMO2, ELMOD2, ELN, ELP1, EMP2, EN1, EN2, ENDOG, ENG, ENO1, ENO2, ENPP1, ENPP2, ENTPD1, EOMES, EP300, EPAS1, EPB41, EPCAM, EPHA1, EPHB1, EPHB2,
EPHB3, EPHB6, EPM2A, EPO, EPOR, EPRS1, EPS15, EPS8, ERBB2, ERBB3, ERBB4, ERBIN, ERC1, ERCC1, ERCC6, EREG, ERN1, ERN2, ERO1A, ERRFI1, ERVW-1, ESPN, ESPNL, ESR1, ESR2,
ESS2, ETS1, ETS2, ETV1, ETV4, ETV6, ETV7, EVPL, EVX1, EVX2, EWSR1, EXT2, EYA1, EYA3, EZH2, EZR, F11, F11R, F13A1, F2, F2R, F2RL1, F3, FAAH, FABP4,
FABP5, FADD, FAF1, FANCA, FANCC, FANCD2, FANCE, FANCF, FANCG, FANK1, FAS, FASLG, FASN, FAT1, FAT4, FAU, FBN1, FBN2, FBN3, FBXL3, FBXO16, FBXO32, FBXW11, FBXW7, FCGR1A,
FCGR2A, FCGR2B, FEM1A, FEM1B, FEM1C, FEN1, FFAR1, FFAR3, FFAR4, FGD1, FGD4, FGF1, FGF10, FGF11, FGF12, FGF13, FGF14, FGF16, FGF18, FGF19, FGF2, FGF20, FGF21, FGF22, FGF3,
FGF4, FGF5, FGF6, FGF7, FGF8, FGF9, FGFR1, FGFR2, FGFR3, FGFR4, FGR, FHIT, FHL2, FIG4, FIS1, FKBP1A, FKBP1C, FKBP2, FKBP4, FKBP5, FKBP6, FKBP7, FKBP8, FLI1, FLII,
FLNA, FLNB, FLOT2, FLT1, FLT3, FLT4, FMN1, FMN2, FN1, FNDC3A, FOS, FOSB, FOSL1, FOSL2, FOXA1, FOXA2, FOXA3, FOXC1, FOXC2, FOXD3, FOXF1, FOXG1, FOXH1, FOXI1, FOXK1,
FOXL1, FOXM1, FOXO1, FOXO3, FOXO4, FOXO6, FOXP1, FOXP2, FOXP3, FPR1, FPR2, FPR3, FRAT1, FRK, FRS2, FRZB, FSCN1, FST, FSTL1, FTH1, FTL, FTMT, FTO, FURIN, FUS,
FXN, FYB1, FYN, FZD1, FZD10, FZD2, FZD3, FZD4, FZD5, FZD6, FZD7, FZD8, FZD9, FZR1, G3BP1, G6PC1, G6PD, GAB1, GAB2, GABARAP, GABARAPL1, GABARAPL2, GABPB1, GABPB2, GABRR3,
GAD1, GAD2, GADD45A, GADD45B, GADD45G, GADL1, GAK, GAL, GAMT, GAP43, GAPDH, GAPDHS, GAPVD1, GARS1, GAS2, GAS2L3, GAS6, GAS7, GAST, GATA1, GATA2, GATA3, GATA4, GATA6, GBA1,
GBA2, GCG, GCGR, GCH1, GCK, GCLC, GCLM, GCM1, GDF11, GDF15, GDF2, GDF5, GDNF, GEMIN5, GEN1, GFAP, GFI1, GFPT1, GFRA1, GFRA3, GGCT, GGN, GGT1, GGT2P, GGTLC3,
GHRL, GIP, GIPR, GIT1, GJA1, GJA3, GJB1, GJB2, GKN2, GLCE, GLI1, GLI2, GLI3, GLIPR1, GLIPR1L1, GLIPR1L2, GLO1, GLP1R, GLRX, GLRX2, GLRX3, GLS, GLS2, GLUL, GLYR1,
GMNN, GNA11, GNA14, GNA15, GNAI1, GNAI2, GNAI3, GNAO1, GNAQ, GNAS, GNAZ, GNB1, GNB2, GNB3, GNB4, GNB5, GNG10, GNG11, GNG12, GNG13, GNG2, GNG3, GNG4, GNG5, GNG7,
GNG8, GNGT1, GNGT2, GNL1, GNPDA2, GNRH1, GNRH2, GNRHR, GOLGA2, GOLGA4, GOLGA5, GOLPH3, GORASP2, GOT2, GP6, GPBAR1, GPC1, GPC3, GPER1, GPR135, GPR143, GPR146, GPR37, GPR55, GPR78,
GPS1, GPS2, GPT, GPX1, GPX2, GPX3, GPX4, GPX5, GPX6, GPX7, GPX8, GRAP, GRAP2, GRB10, GRB14, GRB2, GRB7, GREM1, GRIA1, GRIA2, GRIA3, GRIA4, GRIK1, GRIK2, GRIK5,
GRIN1, GRIN2A, GRIN2B, GRIN2C, GRIN2D, GRIN3A, GRIPAP1, GRK2, GRM1, GRM5, GRN, GSK3A, GSK3B, GSN, GSR, GSS, GSTA1, GSTA2, GSTA3, GSTA4, GSTA5, GSTM1, GSTM2, GSTM3, GSTM4,
GSTM5, GSTP1, GTF2B, GTF2H2, GTPBP4, GUK1, GULP1, GUSB, GYS1, GYS2, GZMB, H1-0, H2AC18, H2AC20, H2AX, H2AZ1, H2AZ2, H2BC1, H2BC11, H2BC12, H2BC12L, H2BC13, H2BC14, H2BC15, H2BC17,
H2BC21, H2BC3, H2BC5, H2BC9, H3-3A, H3-3B, H3-4, H3-5, H3-7, H3C13, H3C14, H3C15, H4C1, H4C11, H4C12, H4C13, H4C14, H4C15, H4C16, H4C2, H4C3, H4C4, H4C5, H4C6, H4C8,
H4C9, HAAO, HACE1, HAMP, HAND1, HAND2, HAP1, HAS2, HAVCR1, HAVCR2, HBB, HBE1, HBEGF, HCAR2, HCK, HCRT, HCST, HDAC1, HDAC10, HDAC11, HDAC2, HDAC3, HDAC4, HDAC5, HDAC6,
HDAC7, HDAC9, HDC, HDGF, HERPUD1, HES1, HEY1, HEY2, HFE, HGF, HGS, HHEX, HIF1A, HIPK3, HIVEP1, HIVEP3, HK1, HK2, HLA-A, HLA-B, HLA-C, HLA-DQA1, HLA-DQB1, HMBS, HMGA2,
HMGB1, HMGB3, HMGCR, HMGXB4, HMOX1, HMOX2, HMX1, HNF1A, HNF1B, HNF4A, HNRNPA1, HNRNPA2B1, HNRNPA3, HNRNPC, HNRNPD, HNRNPDL, HNRNPK, HNRNPUL1, HOMER1, HOOK1, HOXA5, HP, HPGD, HPGDS, HPRT1,
HPS3, HPX, HRAS, HRH1, HRK, HSD17B6, HSF1, HSF4, HSH2D, HSP90AA1, HSP90AB1, HSP90B1, HSPA12B, HSPA1A, HSPA1B, HSPA1L, HSPA2, HSPA4, HSPA5, HSPA6, HSPA8, HSPA9, HSPB1, HSPB2, HSPB3,
HSPB6, HSPB8, HSPD1, HSPE1, HSPG2, HTR1A, HTR2A, HTR3A, HTR7, HTRA2, HTT, HUS1, HUWE1, HYOU1, IAPP, IARS1, IBSP, ICAM1, ICAM2, ICAM3, ID1, ID2, ID3, IDE, IDH1,
IDH2, IDO1, IER3, IFI35, IFIH1, IFIT1, IFIT2, IFIT3, IFNA1, IFNA13, IFNA17, IFNA2, IFNA21, IFNAR1, IFNB1, IFNG, IFNGR1, IFNGR2, IFNL1, IFT122, IFT172, IFT43, IFT57, IGF1, IGF1R,
IGF2, IGF2R, IGFBP1, IGFBP2, IGFBP3, IGFBP5, IGHV4-38-2, IHH, IKBKB, IKBKE, IKBKG, IL10, IL10RA, IL10RB, IL11, IL13, IL15, IL16, IL17A, IL17B, IL17C, IL17F, IL17RA, IL17RB, IL17RC,
IL17RE, IL18, IL18BP, IL18R1, IL18RAP, IL19, IL1A, IL1B, IL1R1, IL1R2, IL1RAP, IL1RAPL1, IL1RN, IL2, IL20RA, IL21, IL22, IL22RA1, IL23A, IL23R, IL24, IL25, IL27RA, IL2RA, IL2RB,
IL2RG, IL3, IL31, IL31RA, IL32, IL33, IL33R, IL34, IL36A, IL36B, IL36G, IL36R, IL36RN, IL37, IL38, IL3RA, IL4, IL4R, IL5, IL6, IL6R, IL6ST, IL7, IL7R, IL9,
ILK, IMMT, IMPA1, INPP5B, INPP5D, INPP5E, INPP5F, INPPL1, INS, INSIG1, INSR, INSRR, INVS, IPMK, IPO7, IQGAP1, IRAK1, IRAK2, IRAK3, IRAK4, IRF1, IRF3, IRF4, IRF5, IRF6,
IRF7, IRF8, IRF9, IRGM, IRS1, IRS2, IRS4, ISG15, ISL1, ISYNA1, ITCH, ITGA2, ITGA6, ITGAL, ITGAM, ITGAV, ITGAX, ITGB1, ITGB2, ITGB3, ITGB3BP, ITGB4, ITIH4, ITK, ITLN1,
ITPKA, ITPKB, ITPKC, ITPR1, ITPR2, ITPR3, ITSN1, IVD, IVL, JAG1, JAG2, JAK1, JAK2, JAK3, JDP2, JKAMP, JMJD6, JPH3, JUN, JUNB, JUND, JUP, KALRN, KANK1, KANK2,
KANK3, KANK4, KAT2A, KAT2B, KAT5, KAT6A, KAT6B, KAT8, KCNAB3, KCNG4, KCNH2, KCNH8, KCNIP3, KCNJ1, KCNJ11, KCNJ16, KCNJ5, KCNMA1, KCNN4, KCTD15, KDM1A, KDM2B, KDM4A, KDM6B, KDR,
KDSR, KEAP1, KHDRBS1, KHSRP, KIDINS220, KIF11, KIF17, KIF1A, KIF1B, KIF24, KIF2A, KIF2B, KIF2C, KIF3A, KIF5A, KIF5B, KIF5C, KIR2DL3, KIR3DL1, KIT, KITLG, KL, KLC1, KLC2, KLC3,
KLC4, KLF10, KLF11, KLF15, KLF2, KLF4, KLF5, KLF6, KLF7, KLF8, KLF9, KLHL27, KLK3, KLK4, KLRK1, KMT2A, KMT5A, KNG1, KPTN, KRAS, KRT14, KRT18, KRT19, KRT5, KRT71,
KRT8, KSR1, KSR2, L1CAM, LACTB, LAMB3, LAMP1, LAMP2, LAMP5, LAT, LAT2, LATS1, LATS2, LBP, LBR, LCK, LCN2, LCP1, LCP2, LDB1, LDB2, LDB3, LDHA, LDLR, LECT2,
LEF1, LEO1, LEP, LEPR, LGALS1, LGALS3, LGALS4, LGALS7, LGALS7B, LGR4, LGR5, LHCGR, LIF, LIFR, LIG4, LIMD1, LIME1, LIMK1, LIMS1, LIN28A, LIN7C, LINGO1, LIPE, LLGL1, LLGL2,
LMNA, LMNB1, LMNB2, LMO7, LMOD1, LNX1, LOC102724560, LONRF2, LOX, LOXL2, LPA, LPAR1, LPAR2, LPAR3, LPIN1, LPIN2, LPL, LRIT1, LRIT3, LRP1, LRP1B, LRP2, LRP4, LRP5, LRP5L,
LRP6, LRP8, LRPAP1, LRR1, LRRC1, LRRC7, LRRK1, LRRK2, LSM5, LSS, LTA, LTA4H, LTB, LTB4R, LTB4R2, LTBR, LUM, LY6G6D, LY96, LYN, LYZ, MACF1, MAD1L1, MAD2L1, MADCAM1,
MADD, MAF, MAFB, MAG, MAGEC2, MAGED1, MAGI3, MALT1, MAOB, MAP1A, MAP1B, MAP1LC3A, MAP1LC3B, MAP2, MAP2K1, MAP2K2, MAP2K3, MAP2K4, MAP2K5, MAP2K6, MAP2K7, MAP3K1, MAP3K10, MAP3K11, MAP3K12,
MAP3K13, MAP3K14, MAP3K15, MAP3K19, MAP3K2, MAP3K20, MAP3K21, MAP3K3, MAP3K4, MAP3K5, MAP3K6, MAP3K7, MAP3K8, MAP3K9, MAP4K1, MAP4K2, MAP4K3, MAP4K4, MAP4K5, MAPK1, MAPK10, MAPK11, MAPK12, MAPK13, MAPK14,
MAPK15, MAPK3, MAPK4, MAPK6, MAPK7, MAPK8IP1, MAPK8IP2, MAPK8IP3, MAPK9, MAPKAP1, MAPKAPK2, MAPKAPK3, MAPKAPK5, MAPKBP1, MAPT, MARCHF5, MARCKS, MARCKSL1, MARK2, MARVELD2, MAST1, MATK, MATN2, MATN4, MAU2,
MAVS, MAX, MB, MBD3, MBD4, MBIP, MBP, MBTPS1, MBTPS2, MC1R, MC3R, MC4R, MCAM, MCF2, MCL1, MCM5, MCM6, MCM7, MCRS1, MCU, MDC1, MDK, MDM2, MDM4, MECOM,
MECP2, MED1, MED21, MED28, MEF2A, MEF2C, MEF2D, MEFV, MELK, MEN1, MET, MEX3D, MFAP4, MFF, MFGE8, MFN1, MFN2, MGAM, MGLL, MGMT, MGP, MGST1, MIB1, MIB2, MICA,
MIF, MINDY1, MINK1, MIPEP, MITF, MKI67, MKKS, MKLN1, MKNK1, MKNK2, MLH1, MLKL, MLST8, MLX, MLXIPL, MLYCD, MMD, MME, MMP1, MMP10, MMP11, MMP12, MMP13, MMP14, MMP15,
MMP16, MMP17, MMP19, MMP2, MMP20, MMP24, MMP25, MMP26, MMP27, MMP3, MMP7, MMP8, MMP9, MMUT, MN1, MNMIP1, MOG, MOS, MPHOSPH8, MPL, MPO, MPST, MRAP, MRAS, MRC1,
MRE11, MRPS7, MRTFA, MS4A5, MSH2, MSH6, MSN, MSR1, MST1, MSTN, MSX1, MSX2, MT-ATP6, MT-CO1, MT-CO2, MT-CYB, MT-ND1, MT-ND4, MT1A, MT1B, MT1E, MT1F, MT1G, MT1H, MT1HL1,
MT1M, MT1X, MT2A, MT3, MT4, MTA1, MTA2, MTBP, MTCH2, MTG1, MTNR1A, MTNR1B, MTOR, MTPN, MTTP, MUC1, MUC4, MUC5AC, MUC5B, MUC6, MUSK, MUTYH, MVP, MX1, MYB,
MYBL2, MYBPC1, MYC, MYCBP2, MYCN, MYD88, MYF5, MYF6, MYH1, MYH11, MYH2, MYH6, MYH7, MYH9, MYL12A, MYL12B, MYL2, MYL9, MYLK, MYLK4, MYO18A, MYO3A, MYO3B, MYOC, MYOCD,
MYOD1, MYOG, MYOM2, NAIP, NAMPT, NANOG, NBN, NBR1, NCAM1, NCAM2, NCF1, NCF2, NCF4, NCK1, NCKAP1, NCOA1, NCOA2, NCOA3, NCOA4, NCOR1, NCOR2, NCR3, NCSTN, NDC80, NDP,
NDRG1, NEDD4, NEDD4L, NEDD8, NEDD9, NEFH, NEFL, NEFM, NEGR1, NEK2, NEK3, NEK6, NEK7, NELFB, NELL1, NEO1, NES, NEUROD1, NF1, NF2, NFAT5, NFATC1, NFATC2, NFATC3, NFATC4,
NFE2, NFE2L1, NFE2L2, NFE2L3, NFIL3, NFKB1, NFKB2, NFKBIA, NFKBIB, NFKBID, NFKBIE, NFKBIL1, NFKBIZ, NFYA, NGB, NGDN, NGF, NGFR, NHEJ1, NHERF1, NID1, NIM1K, NISCH, NIT1, NKD1,
NKPD1, NKRF, NKX2-1, NKX2-5, NLGN1, NLGN2, NLGN3, NLGN4X, NLK, NLRC4, NLRP1, NLRP12, NLRP3, NLRP6, NLRP7, NLRX1, NME1, NME1-NME2, NME2, NMNAT1, NMNAT2, NMNAT3, NMRK1, NMRK2, NOD1,
NOD2, NOG, NOL3, NOLC1, NONO, NOS1, NOS2, NOS3, NOTCH1, NOTCH2, NOTCH2NLA, NOTCH3, NOTCH4, NOTUM, NOVA1, NOVA2, NOX1, NOX3, NOX4, NOX5, NOXA1, NOXO1, NPAT, NPC1, NPDC1,
NPHP3, NPHS1, NPL, NPLOC4, NPM1, NPNT, NPPA, NPPB, NPR1, NPS, NPY, NQO1, NQO2, NR0B2, NR1H2, NR1H3, NR1H4, NR1I2, NR1I3, NR2C2, NR2E3, NR3C1, NR3C2, NR4A1, NR4A2,
NR5A2, NRARP, NRAS, NRF1, NRG1, NRK, NRL, NRP1, NSF, NT5E, NTF3, NTF4, NTN1, NTN4, NTRK1, NTRK2, NTRK3, NTS, NTSR1, NUAK1, NUAK2, NUCLEOLIN, NUDT12, NUDT9, NUMB,
NUP153, NUP98, NUPR1, OAS1, OCLN, OCRL, OCSTAMP, ODC1, OFD1, OGA, OGDH, OGG1, OGT, OLIG2, OLR1, OPA1, OPN4, OPRD1, OPRK1, OPRL1, OPRM1, OPTN, ORAI1, OSCAR, OSM,
OSMR, OTUB1, OTUD5, OTUD7B, OTULIN, OXSR1, OXTR, P2RX1, P2RX4, P2RX7, P2RY1, P2RY12, P2RY2, P4HA1, P4HB, PABPC1, PABPN1, PACRG, PACSIN1, PACSIN2, PACSIN3, PAEP, PAFAH1B1, PAK1, PAK1IP1,
PAK2, PAK3, PAK4, PAK5, PARD3, PARD6A, PARK7, PARP1, PARP14, PARVA, PATJ, PAWR, PAX2, PAX3, PAX5, PAX6, PAX7, PAX8, PBK, PBRM1, PBX2, PC, PCBP1, PCDH19, PCDH8,
PCK1, PCK2, PCLAF, PCSK1, PCSK2, PCSK9, PCYT1A, PCYT1B, PDC, PDCD1, PDCD1LG2, PDCD4, PDE4A, PDE4B, PDE5A, PDE6B, PDGFA, PDGFB, PDGFC, PDGFD, PDGFRA, PDGFRB, PDHX, PDIA3, PDIA4,
PDIK1L, PDK2, PDK4, PDLIM7, PDP1, PDPK1, PDPN, PDS5B, PDX1, PDYN, PDZD4, PDZRN3, PDZRN4, PEA15, PEBP1, PEBP4, PECAM1, PELI1, PEPD, PER2, PF4, PFKFB3, PFN1, PGAM5, PGC,
PGF, PGK1, PGLYRP1, PGM1, PGR, PHB1, PHB2, PHEX, PHF1, PHF13, PHKA2, PHKG1, PHKG2, PHLPP1, PHLPP2, PHOX2B, PI3, PI4K2A, PIAS1, PIAS2, PIAS3, PIAS4, PIDD1, PIK3C3, PIK3CA,
PIK3CB, PIK3CD, PIK3CG, PIK3R1, PIK3R2, PIK3R3, PIK3R4, PIK3R5, PIKFYVE, PIM1, PIM2, PIM3, PIN1, PINK1, PIP4K2B, PIP5K1B, PITX1, PITX2, PIWIL1, PKD1, PKD2, PKDREJ, PKM, PKMYT1, PKN1,
PKN2, PKN3, PLA2G10, PLA2G1B, PLA2G2A, PLA2G4A, PLA2G4B, PLA2G4D, PLA2G4E, PLA2G4F, PLA2G6, PLAT, PLAU, PLAUR, PLCB1, PLCB2, PLCB3, PLCB4, PLCE1, PLCG1, PLCG2, PLD1, PLD2, PLEC, PLEK,
PLEKHG1, PLEKHG2, PLEKHG3, PLEKHO1, PLG, PLIN1, PLIN2, PLK1, PLOD1, PLS3, PLXNB1, PLXNB2, PMAIP1, PML, PMM1, PMM2, PMP22, PMS2, PNCK, PNLIP, PNPLA2, PNPLA3, PNPO, POLB, POLDIP2,
POLI, POLM, POLR1H, POLR2B, POMC, PON1, PON2, POSTN, POTEF, POU2F1, POU2F2, POU2F3, POU3F1, POU5F1, PPA1, PPARA, PPARD, PPARG, PPARGC1A, PPARGC1B, PPBP, PPEF1, PPIA, PPID, PPIF,
PPIG, PPL, PPM1A, PPM1B, PPM1D, PPM1J, PPM1L, PPP1CA, PPP1CB, PPP1CC, PPP1R12A, PPP1R12B, PPP1R12C, PPP1R14A, PPP1R15A, PPP1R15B, PPP1R16A, PPP1R16B, PPP1R1A, PPP1R1B, PPP1R27, PPP1R9B, PPP2CA, PPP2R1A, PPP2R2B,
PPP2R3C, PPP3CA, PPP3CB, PPP3CC, PPP3R1, PPP4C, PPP4R1, PPP4R3A, PPP4R3B, PPP5C, PPP6C, PRAM1, PRDM1, PRDM10, PRDX1, PRDX2, PRDX3, PRDX4, PRDX5, PRDX6, PREX1, PRF1, PRICKLE1, PRICKLE2, PRICKLE3,
PRIMA1, PRKAA1, PRKAA2, PRKACA, PRKACB, PRKACG, PRKCA, PRKCB, PRKCD, PRKCE, PRKCG, PRKCH, PRKCI, PRKCQ, PRKCZ, PRKD1, PRKDC, PRKG1, PRKN, PRKRA, PRKX, PRL, PRMT1, PRNP, PROCR,
PROM1, PRPF40A, PRPF40B, PRRT2, PRTN3, PSD2, PSEN1, PSEN2, PSENEN, PSKH1, PSKH2, PSMA3, PSMA6, PSMA7, PSMB5, PSMB9, PSMC1, PSMC4, PSMC6, PSMD10, PSMD14, PSMD4, PSMD5, PSPC1, PTAFR,
PTBP1, PTCH1, PTCRA, PTEN, PTF1A, PTGDR, PTGDS, PTGER1, PTGER2, PTGER3, PTGER4, PTGES, PTGES2, PTGFR, PTGIS, PTGS1, PTGS2, PTH, PTHLH, PTK2, PTK2B, PTK6, PTK7, PTPA, PTPDC1,
PTPN1, PTPN11, PTPN12, PTPN13, PTPN2, PTPN5, PTPN6, PTPN7, PTPRA, PTPRC, PTPRF, PTPRR, PTS, PTTG1, PTX3, PUS7L, PXDN, PXN, PYCARD, PYCR1, PYGM, PYY, QKI, QPCT, RAB11A,
RAB11B, RAB25, RAB3C, RAB4A, RAB5A, RAB6A, RAB7A, RAB7B, RABEP2, RABGEF1, RABL2A, RABL2B, RABL3, RAC1, RAC2, RAC3, RACK1, RAD17, RAD18, RAD50, RAD51, RAD9A, RAF1, RAG1, RAG2,
RAI14, RALA, RALB, RALBP1, RALGDS, RAN, RANBP2, RAP1A, RAP1B, RAP1GAP, RAP2A, RAP2B, RAP2C, RAPGEF1, RAPGEF3, RAPGEF4, RARA, RARB, RARG, RARRES2, RARS1, RASA1, RASAL2, RASD1, RASD2,
RASGRF1, RASGRF2, RASGRP1, RASGRP4, RASSF1, RASSF7, RB1, RB1CC1, RBBP4, RBBP7, RBBP8, RBCK1, RBFOX3, RBL1, RBL2, RBM14, RBM3, RBP4, RBPJ, RBPMS, RBX1, RC3H1, RCAN1, RCC1, RCOR1,
RCSD1, RDH11, RDX, RECK, REEP5, REL, RELA, RELB, RELN, REM1, REN, RET, RETN, RETNLB, RFC2, RFC4, RFK, RFXANK, RFXAP, RGCC, RGN, RGS19, RGS2, RGS4, RHAG,
RHEB, RHO, RHOA, RHOB, RHOBTB1, RHOBTB2, RHOC, RHOD, RHOF, RHOG, RHOH, RHOJ, RHOQ, RHOU, RHOV, RICTOR, RIGI, RING1, RIPK1, RIPK2, RIPK3, RIPK4, RIT1, RNASE1, RNASEL,
RND1, RND2, RND3, RNF11, RNF111, RNF13, RNF139, RNF14, RNF151, RNF31, RNF4, RNF41, RNF5, RNF8, RNH1, RNPEP, ROCK1, ROCK2, ROM1, ROR1, ROR2, RORA, RORC, RP1, RPA1,
RPE65, RPGR, RPL11, RPL13A, RPL19, RPL5, RPLP0, RPS19, RPS20, RPS3, RPS3A, RPS6, RPS6KA1, RPS6KA2, RPS6KA3, RPS6KA5, RPS6KB1, RPS6KB2, RPSA, RPTOR, RRAD, RRAS, RRAS2, RREB1, RRN3,
RRS1, RSPO1, RSU1, RTKN, RTL10, RTN4, RTN4R, RUBCN, RUNX2, RUNX3, RXRA, RXRB, RYK, RYR2, S100A1, S100A11, S100A12, S100A2, S100A4, S100A6, S100A8, S100A9, S100B, S1PR1, S1PR2,
S1PR3, S1PR5, SAA1, SACM1L, SAG, SAMHD1, SARM1, SAV1, SAXO6, SBK1, SCARB1, SCD, SCG2, SCGB1A1, SCGB1D4, SCIN, SCN1A, SCN4A, SCNN1A, SCO2, SCRIB, SCT, SDC1, SDC2, SDC3,
SDC4, SDCBP, SDHB, SDHC, SDHD, SELE, SELENOP, SELL, SELP, SELPLG, SEMA3A, SEMA3B, SEMA3C, SEMA3D, SEMA3E, SEMA3F, SEMA3G, SEMA4A, SEMA4B, SEMA4C, SEMA4D, SEMA4F, SEMA4G, SEMA5A, SEMA5B,
SEMA6A, SEMA6B, SEMA6C, SEMA6D, SEMA7A, SENP1, SEPSECS, SEPTIN9, SERPINA1, SERPINA12, SERPINA3, SERPINA4, SERPINA5, SERPINB1, SERPINB2, SERPINB3, SERPINB4, SERPINB5, SERPINB7, SERPINB8, SERPINB9, SERPINE1, SERPINE2, SERPING1, SERPINH1,
SESN1, SESN2, SESN3, SET, SETD2, SETD7, SEZ6L2, SF1, SFN, SFPQ, SFRP1, SFRP2, SFRP4, SFRP5, SFTPA1, SFTPA2, SFTPC, SGK1, SGK2, SGK3, SGPL1, SGTA, SGTB, SH2B1, SH2D1A,
SH2D3A, SH3BP2, SH3BP5, SH3GL1, SH3GL2, SH3GL3, SH3GLB1, SH3KBP1, SH3RF1, SH3RF2, SH3RF3, SHANK1, SHANK2, SHARPIN, SHBG, SHC1, SHC2, SHC3, SHH, SHOC2, SHROOM2, SIAH1, SIAH2, SIAH3, SIGIRR,
SIK1, SIL1, SIN3A, SIN3B, SIRT1, SIRT2, SIRT3, SIRT4, SIRT5, SIRT6, SIRT7, SKIL, SKP1, SKP2, SLAMF1, SLAMF6, SLC10A1, SLC10A2, SLC12A2, SLC12A3, SLC14A1, SLC1A1, SLC1A2, SLC1A3, SLC1A7,
SLC24A5, SLC25A16, SLC25A18, SLC25A19, SLC25A22, SLC25A26, SLC26A8, SLC29A1, SLC2A1, SLC2A14, SLC2A2, SLC2A3, SLC2A4, SLC2A5, SLC30A8, SLC39A14, SLC3A2, SLC45A2, SLC5A5, SLC6A3, SLC7A1, SLC7A11, SLC9A1, SLF1, SLIT2,
SLIT3, SMAD1, SMAD2, SMAD3, SMAD4, SMAD5, SMAD6, SMAD7, SMAD9, SMARCA4, SMC3, SMCP, SMG1, SMN1, SMO, SMOX, SMPD1, SMPD2, SMPD3, SMTNL2, SMURF1, SMURF2, SMYD2, SNAI1, SNAI2,
SNAP25, SNCA, SNCAIP, SNCG, SNRNP70, SNRPA, SNRPB, SOAT1, SOCS1, SOCS2, SOCS3, SOCS4, SOCS5, SOCS6, SOCS7, SOD1, SOD2, SOD3, SORBS3, SORL1, SORT1, SOS1, SOS2, SOST, SOSTDC1,
SOX10, SOX17, SOX2, SOX21, SOX4, SOX9, SP1, SP3, SP7, SP8, SPAG9, SPARC, SPEN, SPG7, SPHK1, SPHK2, SPI1, SPIB, SPICE1, SPINT2, SPIRE1, SPIRE2, SPN, SPO11, SPON1,
SPOP, SPP1, SPRED1, SPRY1, SPRY2, SPTA1, SPTAN1, SQSTM1, SRC, SREBF1, SREBF2, SRF, SRGAP2, SRGAP3, SRPRA, SRRM1, SRSF1, SRXN1, SSBP1, SSH1, SSH2, SSH3, SSR2, SSRP1, SST,
SSTR1, SSTR2, SSTR3, SSTR5, ST13, ST3GAL4, ST8SIA2, STAB2, STAP2, STAT1, STAT2, STAT3, STAT4, STAT5A, STAT5B, STAT6, STAU1, STC1, STIM1, STIP1, STK11, STK11IP, STK16, STK17A, STK17B,
STK24, STK25, STK26, STK3, STK32A, STK32B, STK32C, STK33, STK38, STK38L, STK39, STK4, STMN1, STMN2, STMN3, STMN4, STRADA, STRADB, STRN, STRN3, STRN4, STUB1, STX12, STX17, STX1A,
STX2, STX7, STXBP1, STXBP4, STYK1, STYX, STYXL1, STYXL2, SUCLG1, SUCLG2, SULT2B1, SUMO1, SUMO2, SUN2, SUPT16H, SUV39H1, SUZ12, SYK, SYN1, SYNE1, SYNE2, SYNGAP1, SYNJ2, SYP, SYT1,
SYT11, SYT2, SYT4, SYVN1, TAB1, TAB2, TAB3, TAC1, TACR1, TADA2A, TADA3, TAF1, TAF1L, TAF4, TAGLN, TANC1, TANC2, TANK, TAOK1, TAOK2, TAOK3, TARBP2, TARDBP, TAX1BP1, TBC1D4,
TBK1, TBL1X, TBL1XR1, TBP, TBX1, TBX21, TBX3, TCERG1, TCF3, TCF4, TCF7, TCF7L1, TCF7L2, TCFL5, TCHP, TCL1A, TCL1B, TCOF1, TCP1, TDG, TDP2, TEC, TEK, TEN1-CDK3, TERF1,
TERT, TET2, TFAM, TFCP2, TFEB, TFG, TFRC, TG, TGFA, TGFB1, TGFB1I1, TGFB2, TGFB3, TGFBI, TGFBR1, TGFBR2, TGFBR3, TGM1, TGM2, TGM4, TGM5, TGM6, TGOLN2, TH, THBD,
THBS1, THOC3, THRB, THY1, TIA1, TIAL1, TIAM1, TICAM1, TICAM2, TIFA, TIGAR, TIMM44, TIMP1, TIMP2, TIMP3, TIMP4, TIPE2, TIPRL, TIRAP, TJP1, TJP2, TKT, TLE1, TLR1, TLR10,
TLR2, TLR3, TLR4, TLR5, TLR6, TLR7, TLR8, TLR9, TLX1, TMBIM6, TMEM120B, TMEM127, TMEM132D, TMEM18, TMEM237, TMOD4, TNF, TNFAIP3, TNFAIP6, TNFRSF10A, TNFRSF10B, TNFRSF10C, TNFRSF10D, TNFRSF11A, TNFRSF11B,
TNFRSF12A, TNFRSF13B, TNFRSF13C, TNFRSF14, TNFRSF17, TNFRSF18, TNFRSF19, TNFRSF1A, TNFRSF1B, TNFRSF21, TNFRSF25, TNFRSF4, TNFRSF6B, TNFRSF8, TNFRSF9, TNFSF10, TNFSF11, TNFSF12, TNFSF13, TNFSF13B, TNFSF14, TNFSF15, TNFSF4, TNFSF8, TNFSF9,
TNIK, TNIP1, TNIP2, TNKS, TNKS2, TNNI3, TNNT1, TNPO3, TNS1, TNS2, TNS3, TNS4, TOLLIP, TOM1, TOMM20, TOMM70, TONSL, TOP1, TP53, TP53AIP1, TP53BP1, TP53INP1, TP63, TP73, TPI1,
TPM1, TPO, TPR, TPSAB1, TPSD1, TPSG1, TPTE, TPTE2, TPX2, TRADD, TRAF1, TRAF2, TRAF3, TRAF3IP2, TRAF3IP3, TRAF4, TRAF5, TRAF6, TRAF7, TRAFD1, TRAK2, TRAT1, TREM1, TREM2, TRH,
TRIB1, TRIB2, TRIB3, TRIM24, TRIM25, TRIM27, TRIM33, TRIM63, TRIM71, TRIP10, TRIP6, TRPA1, TRPC1, TRPM7, TRPS1, TRPV1, TRPV4, TRRAP, TSC1, TSC2, TSC22D3, TSG101, TSHR, TSLIG2, TSLP,
TSN, TSNARE1, TSPO, TSSK1B, TSSK2, TSSK3, TSSK4, TSSK6, TTC19, TTPA, TTR, TUB, TUBB, TUBB4A, TWIST1, TWIST2, TWSG1, TXK, TXN, TXN2, TXNDC9, TXNIP, TXNRD1, TXNRD2, TYK2,
TYMS, TYR, TYROBP, TYRP1, UACA, UBA1, UBA7, UBASH3B, UBB, UBC, UBD, UBE2D1, UBE2D2, UBE2D3, UBE2E2, UBE2I, UBE2J1, UBE2K, UBE2L3, UBE2L6, UBE2N, UBE2S, UBE2V1, UBE2V2, UBE3A,
UBE3B, UBR5, UBTF, UCHL1, UCK1, UCK2, UCKL1, UCN, UCP1, UCP2, UCP3, UGCG, UGT1A6, UGT1A8, UIMC1, ULK1, ULK2, ULK3, UNC119, UNC5B, UNC5C, UNG, USF1, USH1G, USP21,
USP4, USP53, USP54, USP6NL, USP7, USP9X, UTRN, UVRAG, VAMP3, VANGL1, VANGL2, VASP, VAV1, VAV2, VAV3, VCAM1, VCAN, VCL, VCP, VDAC1, VDAC2, VDAC3, VDR, VEGFA, VEGFB,
VEGFC, VEGFD, VHL, VIL1, VIM, VIP, VIPR1, VLDLR, VMP1, VPS25, VPS4A, VPS4B, VPS53, VRK1, VRK2, VRK3, VTN, VWCE, VWF, WARS1, WAS, WASF1, WASF2, WASL, WDFY2,
WDR18, WDR62, WDR64, WDTC1, WEE1, WIF1, WIPF1, WIPI1, WIPI2, WLS, WNK2, WNT1, WNT10A, WNT10B, WNT11, WNT16, WNT2, WNT2B, WNT3, WNT3A, WNT4, WNT5A, WNT5B, WNT6, WNT7A,
WNT7B, WNT8A, WNT8B, WNT9A, WNT9B, WT1, WTIP, WWC1, WWOX, WWP1, WWTR1, XAF1, XBP1, XDH, XIAP, XPA, XPO1, XRCC4, XRCC5, XRCC6, YAP1, YBX1, YES1, YIPF1, YOD1,
YWHAE, YWHAQ, YWHAZ, YY1, ZAP70, ZBED1, ZBED4, ZBED6, ZBTB16, ZBTB33, ZBTB7C, ZC3H12A, ZDHHC16, ZDHHC17, ZEB1, ZEB2, ZFAND2A, ZFAND2B, ZFP36, ZFP64, ZFTRAF1, ZFYVE1, ZFYVE9, ZHX2, ZIC1,
ZIC2, ZKSCAN7, ZMYND11, ZNF141, ZNF224, ZNF274, ZNF33A, ZNF350, ZNF436, ZNF618, ZNF622, ZSCAN16, ZYX
